Disease: Diffuse alveolar damage
Species: Homo sapiens
Database: DisGeNET, all sources
UMLS: C1262020
Class: Disease or Syndrome

Score below 0.1, mostly text-mined (22):
- CUX1 (cut like homeobox 1)
- DCN (decorin)
- FKBP4 (FKBP prolyl isomerase 4)
- GTF2H4 (general transcription factor IIH subunit 4)
- IL17A (interleukin 17A)
- KRT14 (keratin 14)
- MMP9 (matrix metallopeptidase 9)
- NFKB2 (nuclear factor kappa B subunit 2)
- OAS3 (2'-5'-oligoadenylate synthetase 3)
- SARS1 (seryl-tRNA synthetase 1)
- SDC1 (syndecan 1)
- SFTPB (surfactant protein B)
- SFTPD (surfactant protein D)
- PMEL (premelanosome protein)
- SART3 (spliceosome associated factor 3, U4/U6 recycling protein)
- HPSE (heparanase)
- PSIP1 (PC4 and SRSF1 interacting protein 1)
- TPX2 (TPX2 microtubule nucleation factor)
- SND1 (staphylococcal nuclease and tudor domain containing 1)
- SARS2 (seryl-tRNA synthetase 2, mitochondrial)
- ASCC2 (activating signal cointegrator 1 complex subunit 2)
- H3P42 (H3 histone pseudogene 42)
